Organism: Mus musculus
Source: miEAA, GO Annotations indirect mature

microRNAs (4):
mmu-let-7b-5p, mmu-miR-138-5p, mmu-miR-24-3p, mmu-miR-324-3p

microRNA set: bone marrow development (GO:0048539)
